# muscle myosin complex

Organism: Gallus gallus
Source: Gene Ontology annotations
Aspect: cellular component
Evidence codes: IMP mutant phenotype

A filament of myosin found in a muscle cell of any type.

Genes annotated directly (3):
- MYH11 (myosin, heavy chain 11, smooth muscle): part of, IMP PMID:9147986; IMP PMID:9741621
- MYL6 (myosin, light chain 6, alkali, smooth muscle and non-muscle): part of, IMP PMID:9147986; IMP PMID:9741621
- MYL9 (myosin, light chain 9, regulatory): part of, IMP PMID:9147986

Identifier: GO:0005859
Parent terms: is a myosin II complex; part of contractile muscle fiber
